Set: Ebstein anomaly
Species: Homo sapiens
Database: Enrichr library Jensen DISEASES
Set type: genes associated with a disease
Resource: http://diseases.jensenlab.org/

Genes (12):
- MYH7 (myosin heavy chain 7)
- MAP6 (microtubule associated protein 6)
- GATA4 (GATA binding protein 4)
- CRELD1 (CRELD disulfide isomerase 1)
- LEFTY2 (left-right determination factor 2)
- RBM41 (RNA binding motif protein 41)
- NEBL (nebulette)
- NKX2-5 (NK2 homeobox 5)
- LIMS1 (LIM zinc finger domain containing 1)
- WRNIP1 (WRN helicase interacting protein 1)
- CFC1 (cryptic, EGF-CFC family member 1)
- GDF1 (growth differentiation factor 1)
